Organism: Drosophila melanogaster
Source: Alliance of Genome Resources disease annotations
Evidence codes: IEA electronic annotation

Associated genes (1):
- DNAlig4: implicated via orthology, IEA based on LIG4 (Hsa), Lig4 (Mmu)

Disease: DNA ligase IV deficiency
A combined T cell and B cell immunodeficiency that has material basis in a mutation in the LIG4 gene, a DNA ligase, encoding a protein essential for V(D)J recombination and DNA double-strand break (DSB) repair through nonhomologous end joining (NHEJ). Patients present with immunodeficiency and developmental and growth delay.
Identifier: DOID:0060021
Synonyms: DNA Ligase IV Syndrome; LIG4-related disorder; LIG4-related disorders; LIG4 Syndrome
Parent terms: is a autosomal recessive disease; is a combined T cell and B cell immunodeficiency; is a Growth Disorders; is a Craniofacial Abnormalities
